# PMC6330361-mmc3.xlsx-Th0 Vs Thp Common Up-Proteins Detected As Differentially Expressed Between Th0 And Thp At Both 24H And 72H And Up-Regulated In Th0 When Compared To Thp At 72H

Organism: Homo sapiens
Source: Enrichr library Rummagene signatures
Set type: gene sets mined from supplementary tables of open-access papers
Resource: https://rummagene.com/

Labelled up (1015):
AAMP AAR2 AARS1 AARSD1 AATF ABCB10 ABCB11 ABCD3 ABCF2 ABCF2-H2BK1 ABCF3 ABT1 ACACA ACBD5 ACLY ACOT7 ACOX1 ACSL3 ACSL4 ACTN3 ACTR8 ADSS2 AFM AGFG1 AGGF1
AGPS AHSA1 AK6 AKAP8 ALDH18A1 ALG1 ALG1L2 ALKBH6 ANAPC1 ANAPC5 ANAPC7 ANKHD1 ANKHD1-EIF4EBP3 ANKLE2 ANKRD17 APOA2 APOC3 APOL1 APOL2 ARF4 ARL6IP1 ARMC6 ARMCX3 ART4 ASNS
ATAD2 ATAD3A ATAD3B ATAD3C ATP1A1 ATP1B3 ATP2A2 ATP6AP1 ATP6AP2 ATP6V0A2 ATXN10 ATXN2 ATXN2L B2M BAG2 BAG6 BAZ1A BCAT1 BCCIP BCL2L1 BCLAF1 BMS1 BOP1 BPNT2 BRAT1
BRIX1 BSG BTAF1 BTF3 BUD23 BYSL BZW1 BZW2 CACYBP CAD CALCOCO2 CAPRIN1 CARM1 CCDC124 CCDC137 CCDC47 CCDC50 CCDC59 CCDC6 CCDC86 CCNA2 CCNT1 CCT2 CD2 CD200
CD226 CD40LG CD74 CD82 CDC123 CDC27 CDC34 CDCA7L CDK2 CDK4 CDK7 CDKAL1 CEBPZ CELF1 CENPF CEP170 CERS2 CFAP298 CGAS CHAC2 CHAF1B CHD1 CHD4 CHD7 CHD8
CHEK1 CHORDC1 CHRAC1 CHURC1 CLASP1 CLIC4 CLNS1A CLPB CLPTM1 CLPX CLUH CMSS1 CNPY2 COA7 COIL COLGALT1 COX17 CSDE1 CSNK1D CSNK1E CTPS1 CTTN CTU1 CUL1 CWC22
CYP51A1 DAP3 DCAF1 DCAF13 DCP1A DCTPP1 DCUN1D5 DDX10 DDX18 DDX20 DDX21 DDX24 DDX27 DDX28 DDX31 DDX3X DDX3Y DDX47 DDX49 DDX5 DDX50 DDX51 DDX52 DDX54 DDX55
DDX56 DESI1 DHCR24 DHCR7 DHFR DHFR2 DHODH DHPS DHX30 DHX33 DHX36 DHX37 DIMT1 DIS3 DNAAF5 DNAJA1 DNAJA3 DNAJB11 DNAJB12 DNAJB6 DNAJC1 DNAJC19 DNAJC2 DNAJC21 DNAJC3
DNAJC7 DNMT1 DNTTIP2 DOHH DTD1 DUS3L DUSP23 DUT EBNA1BP2 ECD ECE1 ECPAS ECSIT EDC3 EED EEF1B2 EEF1D EEF1G EEF2 EIF1 EIF1AD EIF2A EIF2B2 EIF2S1 EIF3E
EIF3F EIF4A1 EIF4B EIF4E2 EIF4EBP1 EIF4G2 EIF4G3 EIF5B EIF6 ELAC2 ELOA ELOVL1 ELOVL5 EMC1 EMC10 EMC3 EMC7 EMG1 ENO3 EPRS1 ERAL1 ERI1 ERLIN2 ESF1 ETF1
ETNK1 EXOSC8 EXOSC9 EYA3 EZH2 FABP5 FABP5P3 FAM241A FAM241B FANCI FAR1 FASN FASTKD2 FASTKD4 FASTKD5 FBXL6 FBXO7 FDFT1 FDX1 FHOD1 FKBP11 FKBP4 FNDC3A FOSL2 FOXK2
FSCN1 FTSJ3 G3BP1 G3BP2 GABARAPL2 GADD45GIP1 GALE GALNT2 GART GCLM GEMIN4 GEMIN5 GEMIN6 GFM1 GFPT1 GID8 GIGYF2 GLMN GLS GNL2 GNL3 GNL3L GOLGA2 GOLM2 GOSR1
GPATCH4 GPHN GRAMD1A GRPEL1 GRSF1 GRWD1 GSPT1 GTF3C1 GTF3C2 GTF3C3 GTF3C5 GTPBP10 GTPBP4 GTPBP8 HAT1 HAX1 HDLBP HEATR1 HELLS HEXIM1 HGH1 HIGD1A HIGD2A HIGD2B HK2
HM13 HMGCS1 HPDL HSBP1 HSP90AA1 HSP90AA4P HSP90AB1 HSP90AB3P HSP90B1 HSP90B2P HSPA13 HSPA14 HSPA5 HSPA8 HSPA9 HSPBP1 HSPD1 HSPE1 HSPH1 HUWE1 HYOU1 IARS1 ICAM2 ICOS IDE
IFI44 IFIT2 IL2RG IMP3 IMP4 IMPDH2 IPO11 IPO4 IPO5 IPO7 IREB2 IRF4 IRF8 IRGQ ITM2A IVNS1ABP JAK3 JAML JMJD6 JUNB JUND KCTD10 KCTD5 KIF15 KIF21A
KLC2 KLF16 KLHDC4 KNOP1 KPNA2 KPNA3 KPNA6 KRR1 LARP1 LARP4 LARP4B LEMD3 LEO1 LETM1 LIG1 LLGL1 LMAN1 LMNA LONP1 LPCAT1 LRPPRC LRRC59 LRRC8C LSG1 LSM12
LSM14B LTV1 LUC7L LYAR MACROD1 MAD2L1 MAK16 MALSU1 MANF MAP2K3 MAP4K5 MARCHF5 MARS2 MAT2A MBOAT7 MCAT MCL1 MCM2 MCM3 MCM4 MCM5 MCM6 MCM7 MCMBP MDC1
MED4 METAP2 METTL1 METTL15 METTL15P1 METTL5 MGAT2 MINPP1 MKI67 MLF2 MLH1 MMGT1 MORF4L1 MORF4L2 MPHOSPH10 MPHOSPH6 MRFAP1 MRFAP1L1 MRM1 MRM3 MRPL1 MRPL10 MRPL11 MRPL12 MRPL13
MRPL14 MRPL15 MRPL17 MRPL18 MRPL19 MRPL20 MRPL22 MRPL24 MRPL27 MRPL3 MRPL32 MRPL34 MRPL37 MRPL39 MRPL4 MRPL41 MRPL43 MRPL44 MRPL45 MRPL47 MRPL48 MRPL49 MRPL50 MRPL53 MRPL55
MRPL57 MRPL9 MRPS14 MRPS16 MRPS17 MRPS18B MRPS2 MRPS22 MRPS23 MRPS24 MRPS25 MRPS26 MRPS27 MRPS28 MRPS31 MRPS34 MRPS35 MRPS5 MRPS6 MRPS7 MRPS9 MRRF MRTO4 MSH6 MSMO1
MTFP1 MTHFD1L MTHFD2 MTPAP MTREX MTRR MTX1 MVD MVK MYBBP1A MYOF NAA10 NAA15 NAA25 NAA50 NAB2 NABP2 NACA NAF1 NAMPT NAP1L1 NAT10 NCAPD2 NCBP2AS2 NCDN
NCKIPSD NCLN NCOA3 NDFIP1 NDUFAF2 NEMP1 NFATC1 NFKB2 NFU1 NGDN NIFK NIP7 NKRF NLE1 NLN NMD3 NME1 NME1-NME2 NME2 NME2P1 NOAZFP NOB1 NOC2L NOC3L NOC4L
NOL10 NOL11 NOL12 NOL6 NOL7 NOL8 NOLC1 NOM1 NOP14 NOP16 NOP2 NOP53 NOP9 NPM1 NPM3 NPRL3 NRDC NSA2 NSD2 NSDHL NSMCE1 NSUN4 NT5C3A NTMT1 NUCB1
NUCLEOLIN NUDC NUDT4 NUFIP2 NUP153 NUP188 NUP93 OAT OGFOD1 OGT ORMDL1 OXA1L P4HA1 PA2G4 PABPC1 PABPC3 PABPC4 PAF1 PAICS PAK1IP1 PALM2AKAP2 PAM16 PANK3 PARN PATL1
PC PCLAF PCNA PDCD11 PDCD2 PDCD2L PDCL3 PDIA6 PDXDC1 PDXDC2P PELO PES1 PEX14 PFAS PFKM PFKP PGAM5 PHB2 PHF6 PHGDH PI4K2A PINX1 PIP5K1A PLK1 PLS1
PMPCA PMPCB PNO1 PNPT1 POFUT1 POLA1 POLA2 POLD1 POLD2 POLDIP2 POLE3 POLE4 POLR1A POLR1B POLR1C POLR1E POLR1F POLR1G POLR2H POMP POP1 POU2F2 PPA1 PPAN PPAN-P2RY11
PPIF PPP1CC PPP1R10 PPP2R1B PRDX4 PREPL PRIM1 PRIM2 PRMT1 PRMT3 PRORP PRR3 PRRC2C PSAT1 PSMB5 PSMB6 PSMB7 PSME3 PSME4 PSMG1 PSMG2 PTCD3 PTGES3L-AARSD1 PTRH1 PTRH2
PUM1 PUM3 PUS7 PVR PWP1 PWP2 PYCR1 PYCR2 QRSL1 QSOX2 QTRT2 RABGGTB RAD18 RANBP6 RANBP9 RANGAP1 RARS1 RB1 RBBP6 RBIS RBM19 RBM28 RBM34 RBPJ RCL1
RCN1 RDX RECQL5 REL REXO4 RFC4 RFTN1 RHBDD2 RHOT2 RIF1 RILPL2 RIOK1 RIOK2 RIOX2 RMDN3 RMI2 RNF20 ROMO1 RPAP3 RPF1 RPF2 RPL10A RPL13 RPL13A RPL15
RPL17 RPL18 RPL19 RPL22L1 RPL26 RPL26L1 RPL27 RPL28 RPL3 RPL31 RPL32 RPL34 RPL35A RPL36 RPL36A RPL37A RPL37AP8 RPL38 RPL6 RPL7 RPL7L1 RPL9 RPP25L RPS12 RPS13
RPS15A RPS16 RPS17 RPS19 RPS19BP1 RPS21 RPS23 RPS24 RPS25 RPS27 RPS28 RPS3 RPS3A RPS4X RPS6 RPS9 RPSA RPSA2 RRBP1 RRM1 RRM2 RRP1 RRP12 RRP15 RRP1B
RRP36 RRP7A RRP7BP RRP8 RRP9 RRS1 RSL1D1 RSL24D1 RTTN RYBP SAAL1 SAMSN1 SAR1B SBNO1 SCAMP3 SCO2 SCRIB SDAD1 SEC11C SEC23B SEC24D SEC61B SEC63 SEL1L SELENOI
SEMA7A SEPTIN4 SERBP1 SERF2 SERINC1 SERPINB2 SFXN4 SH2D2A SHKBP1 SHMT2 SLAIN1 SLAMF1 SLBP SLC16A1 SLC1A5 SLC25A10 SLC25A19 SLC25A32 SLC27A4 SLC29A1 SLC2A1 SLC30A5 SLC35B2 SLC38A1 SLC38A5
SLC3A2 SLC4A7 SLC7A5 SLIRP SLX9 SMARCA5 SMARCAD1 SMC2 SMC4 SMG9 SMIM12 SMN1 SMN2 SND1 SNUPN SOAT1 SPART SPEN SPG21 SPOUT1 SPTLC1 SPTY2D1 SQSTM1 SRA1 SRCAP
SRFBP1 SRGN SRM SRPK1 SRPRA SRPRB SRRM2 SSNA1 ST6GAL1 STAU1 STEEP1 STOML2 STRAP STUB1 SUZ12 SYF2 SYNCRIP TANGO6 TARS1 TBCD TBL2 TBL3 TCF25 TDP2 TELO2
TENT4B TFAP4 TFB1M TFB2M TFDP1 TFDP3 TFRC TGS1 THADA TICAM1 TIMM17A TIMM21 TIMM44 TIMM50 TIMM8B TIMMDC1 TK1 TM9SF2 TMED3 TMEM126B TMEM128 TMEM165 TMEM214 TMEM33 TMEM70
TMEM97 TMX2 TNF TNFAIP3 TNFRSF4 TNFSF14 TNPO3 TOE1 TOMM20 TOMM22 TOMM34 TOMM40 TOMM5 TOMM6 TOP1 TOPBP1 TOR1AIP2 TOR1B TOX4 TP53I11 TPT1 TPT1P8 TPTEP2-CSNK1E TRAF1 TRAP1
TRIP6 TRMT1 TRMT10C TRMT112 TRMT5 TSFM TSLIG3A TSR1 TSR3 TTC27 TTC4 TTF2 TTI1 TTI2 TUBA1C TUBAL3 TXLNA TXLNG TXNDC5 TXNDC9 TYMS UBAP2 UBAP2L UBE2A UBE2S
UBE2T UBIAD1 UBR5 UCKL1 UHRF1 UPF1 URB1 URB2 USP10 USP19 USP36 UTP11 UTP14A UTP14C UTP18 UTP20 UTP25 UTP3 UTP4 UTP6 VMA12 VMA21 VMP1 WARS1 WDHD1
WDR12 WDR3 WDR36 WDR4 WDR43 WDR46 WDR55 WDR6 WDR74 WDR75 WWP2 XPO5 XTBD1 YBX1 YBX3 YIPF3 YJU2 YME1L1 YRDC YTHDF2 YTHDF3 ZBTB21 ZC3H7A ZC3H8 ZCCHC3
ZCCHC9 ZFAND5 ZFP36L1 ZMPSTE24 ZNF217 ZNF326 ZNF593 ZNF598 ZNF622 ZNF706 ZNHIT2 ZNHIT3 ZNHIT6 ZNRD2 ZPR1

Study: PMC6330361
